Organism: Homo sapiens
Source: Harmonizome dataset Phosphosite Textmining Biological Term Annotations
Set type: biological term
Association: protein-biological term associations by occurrence of biological term in abstracts of publications describing phosphosite on protein
Measurement: association by text-mining

Genes (72):
- ABL1 (ABL proto-oncogene 1, non-receptor tyrosine kinase)
- AKT1 (AKT serine/threonine kinase 1)
- AMPH (amphiphysin)
- APLP2 (amyloid beta precursor like protein 2)
- APP (amyloid beta precursor protein)
- AR (androgen receptor)
- ATF2 (activating transcription factor 2)
- ATN1 (atrophin 1)
- BCL2 (BCL2 apoptosis regulator)
- BCL2L11 (BCL2 like 11)
- CARD11 (caspase recruitment domain family member 11)
- CSNK1E (casein kinase 1 epsilon)
- DAB2IP (DAB2 interacting protein)
- DAXX (death domain associated protein)
- DUSP16 (dual specificity phosphatase 16)
- EEF2K (eukaryotic elongation factor 2 kinase)
- EIF2S1 (eukaryotic translation initiation factor 2 subunit alpha)
- ELF4 (E74 like ETS transcription factor 4)
- ELK1 (ETS transcription factor ELK1)
- ELK3 (ETS transcription factor ELK3)
- ESR1 (estrogen receptor 1)
- FLT4 (fms related receptor tyrosine kinase 4)
- FOXO1 (forkhead box O1)
- FOXO3 (forkhead box O3)
- HDAC2 (histone deacetylase 2)
- HNRNPK (heterogeneous nuclear ribonucleoprotein K)
- IKBKB (inhibitor of nuclear factor kappa B kinase subunit beta)
- INSR (insulin receptor)
- IRAK1 (interleukin 1 receptor associated kinase 1)
- IRS1 (insulin receptor substrate 1)
- JUN (Jun proto-oncogene, AP-1 transcription factor subunit)
- KIT (KIT proto-oncogene, receptor tyrosine kinase)
- LCP2 (lymphocyte cytosolic protein 2)
- MAFB (MAF bZIP transcription factor B)
- MAP2K3 (mitogen-activated protein kinase kinase 3)
- MAP2K4 (mitogen-activated protein kinase kinase 4)
- MAP3K11 (mitogen-activated protein kinase kinase kinase 11)
- MAP3K5 (mitogen-activated protein kinase kinase kinase 5)
- MAPK1 (mitogen-activated protein kinase 1)
- MAPK10 (mitogen-activated protein kinase 10)
- MAPK14 (mitogen-activated protein kinase 14)
- MAPK3 (mitogen-activated protein kinase 3)
- MAPK8 (mitogen-activated protein kinase 8)
- MAPK8IP1 (mitogen-activated protein kinase 8 interacting protein 1)
- MAPK8IP3 (mitogen-activated protein kinase 8 interacting protein 3)
- MAPK9 (mitogen-activated protein kinase 9)
- MAPKAPK5 (MAPK activated protein kinase 5)
- MFN2 (mitofusin 2)
- NFATC2 (nuclear factor of activated T cells 2)
- NOS3 (nitric oxide synthase 3)
- OPRL1 (opioid related nociceptin receptor 1)
- PRKCD (protein kinase C delta)
- PRKD1 (protein kinase D1)
- PTK2B (protein tyrosine kinase 2 beta)
- PXN (paxillin)
- RPS6KB1 (ribosomal protein S6 kinase B1)
- RXRA (retinoid X receptor alpha)
- SFN (stratifin)
- SHC1 (SHC adaptor protein 1)
- SLC10A2 (solute carrier family 10 member 2)
- SREBF1 (sterol regulatory element binding transcription factor 1)
- STAT1 (signal transducer and activator of transcription 1)
- STAT3 (signal transducer and activator of transcription 3)
- STAT4 (signal transducer and activator of transcription 4)
- STMN1 (stathmin 1)
- SYK (spleen associated tyrosine kinase)
- TLR4 (toll like receptor 4)
- TP53 (tumor protein p53)
- TRAF1 (TNF receptor associated factor 1)
- TRAF2 (TNF receptor associated factor 2)
- TWIST1 (twist family bHLH transcription factor 1)
- YWHAB (tyrosine 3-monooxygenase/tryptophan 5-monooxygenase activation protein beta)

Gene list: map-kinase-kinase-4
